adherens junction assembly (GO:0034333)
Drosophila melanogaster, FlyEnrichr library GO Biological Process GeneRIF

Set type: genes linked to the term through PubMed papers that mention both

Genes (17):
RhoGEF2, pyd, cno, step, dia, EcR, baz, ed, Tl, CYLD, Tlk, Rel, jar, Rap1, Magi, Patj, ena
